# chorismate metabolic process

Organism: Nakaseomyces glabratus CBS 138
Source: Gene Ontology annotations
Aspect: biological process
Evidence codes: IEA electronic annotation

The chemical reactions and pathways involving chorismate, the anion of (3R-trans)-3-((1-carboxyethenyl)oxy)-4-hydroxy-1,5-cyclohexadiene-1-carboxylic acid.

Genes annotated directly (1):
- CAGL0K12232g: acts upstream of or within, IEA

Identifier: GO:0046417
Synonyms: chorismate metabolism
Parent terms: is a dicarboxylic acid metabolic process
